Organism: Caenorhabditis elegans
Source: Alliance of Genome Resources disease annotations
Evidence codes: IEA electronic annotation

Associated genes (1):
- nuaf-5 (Arginine-hydroxylase NDUFAF5, mitochondrial): implicated via orthology, IEA based on NDUFAF5 (Hsa)

Disease: nuclear type mitochondrial complex I deficiency 16
A nuclear type mitochondrial complex I deficiency that has material basis in homozygous or compound heterozygous mutation in the NDUFAF5 gene on chromosome 20p12.1.
Identifier: DOID:0112096
Synonyms: MC1DN16; NDUFAF5-RELATED CONDITION
Parent terms: is a autosomal recessive disease; is a nuclear type mitochondrial complex I deficiency
